# enterobactin transmembrane transporter activity

Organism: Escherichia coli K-12
Source: Gene Ontology annotations
Aspect: molecular function
Evidence codes: EXP inferred from experiment; IBA biological aspect of ancestor; IEA electronic annotation

Enables the directed movement of the siderochrome enterochelin, a cyclic trimer of 2, 3 dihydroxybenzoylserine from one side of a membrane to the other.

Genes annotated directly (4):
- tolC (outer membrane channel TolC): enables, EXP PMID:16166532
- entS (enterobactin exporter EntS): enables, IEA
- acrB (multidrug efflux pump RND permease AcrB): enables, EXP PMID:25259870
- fepA (ferric enterobactin outer membrane transporter): enables, IBA

Identifier: GO:0042931
Synonyms: enterochelin transporter activity
Parent terms: is a siderophore-iron transmembrane transporter activity
